# autosomal recessive intellectual developmental disorder 72

Organism: Danio rerio
Source: Alliance of Genome Resources disease annotations
Evidence codes: IEA electronic annotation; TAS traceable author statement

An autosomal recessive intellectual developmental disorder that has material basis in homozygous mutation in the METTL5 gene on chromosome 2q31.

Associated genes (1):
- mettl5 (methyltransferase 5, N6-adenosine): implicated, TAS PMID:31564433 | implicated via orthology, IEA based on METTL5 (Hsa)

Identifier: DOID:0080765
Synonyms: autosomal recessive mental retardation 72; MRT72
Parent terms: is a autosomal recessive intellectual developmental disorder
